# reuniens nucleus, main part

Organism: Mus musculus (genes given as human orthologs)
Source: Harmonizome dataset Allen Brain Atlas Adult Mouse Brain Tissue Gene Expression Profiles
Set type: tissue
Association: gene-tissue associations by differential expression of gene across tissues
Measurement: gene expression by in situ hybridization

High expression (943):
SLC13A2 TERF2 LAPTM5 GPC1 PLXDC2 STARD6 CACNG4 ZNF689 CDH24 MLST8 POLK AGBL3 DLGAP5 DPYS TM9SF1 SNUPN SYT8 CLEC1B PAXX CLEC4G AGRN RDH14 FAM217B FMO2 FBXO43
ZNF423 SLC29A1 SH3BGRL ACSM5 PCDHA11 UBE2E3 BLOC1S1 SHC1 ATG4A ALK YBEY NPBWR1 ARHGAP6 CACNB2 HACD4 KCNS2 ATF1 CWH43 SPON1 ASTE1 PIGV TECTA NEU4 MED12L CCDC136
SFR1 PGLYRP3 TMEM8B AGFG1 PCDHA3 L1CAM TRAF3IP2 CNNM3 ZBTB10 KCTD10 ILK RGS11 GJB3 PRKCH POLR2F POLA1 SMNDC1 REST SLF1 ATP11B C1orf54 ADGRL3 AKR1E2 SLC13A1 C4orf50
YY1 GLB1L LRRC71 TSPAN32 CHRNB2 OSBPL1A ZNF286A ATP10A GPR153 TOX HEMGN RGS13 CFAP95 LOC100132146 EGR4 ADGRG6 APOA5 ZFR2 CACNA1B AMIGO3 MAOB BTNL2 RAC2 IL7 SLC37A1
TDRD7 ADSS2 IGSF5 CD3D RREB1 SRSF9 SERINC4 PGPEP1L ATG5 ZMYND15 ZNF706 INPP5A CTLA4 GNG2 PRELID1 UCN3 DYNC1LI1 GHRL SLC38A11 CGA TRPV2 LIPK LY96 CHKA FBXL2
SLC5A9 DEFB116 SLC24A3 MS4A2 TLR1 PEX2 WDR47 SOX2 GPAA1 LILRB4 NXPH1 PCDHA4 FLNB LAMP3 RSPH14 LRRC36 ATOSB TBCK CR2 KCNC2 CCNC FGL1 RHOC KCNIP4 ARHGAP19
AXIN2 FARP1 COL22A1 ANKRD27 CEP112 IL13RA2 ASB9 ITGA8 PLK4 ZMYND19 SLITRK6 C14orf39 MMP20 RGMA ATAD5 VAV1 RAD1 TOX3 PRPF4 GAP43 TSPEAR IL18RAP PTP4A3 BLOC1S2 TMPO
TGFB1 SLC35B1 PPP6C MGAT5B BNC1 EPB41L4B CRYL1 WDR4 GABRA3 NAPEPLD SLC33A2 MYCBP MED11 GPALPP1 UNC45A XIRP1 MUC15 CD300C SH3KBP1 FBXL13 CHST10 C20orf173 DEDD IL17D CDHR5
CALB1 DKK2 LYSMD4 CSF3R YARS2 RSBN1L TRPS1 ALG6 USP53 ARID5B OXR1 PRKG2 C1orf185 GUSB ADH4 CCDC125 GTF2IRD1 SMAD1 AGGF1 CTDP1 ELF1 EEF1D SPATA24 MMP1 DCC
LBX1 PDE6H MAPK15 COL15A1 PCDHA1 KLK9 ACOT13 ADRA2B OR1B1 UTS2 GASK1B ADAMTS12 ADGRA1 TLCD2 NMUR2 CNTN3 HECW1 CTNNA2 ATP2C1 FOXR1 OPRM1 MRPS28 GDPD3 ATL1 ITM2B
AMD1 PTBP1 UQCC2 INS HMBS NHLRC3 EPHA1 SGIP1 NCOA5 IFNB1 OR7A17 PRDX4 TARBP2 SHE NTPCR TMEM150A TM7SF3 ZNF226 CD79B UNC80 DTYMK FRMPD4 RRAD MRPL37 PCDHA10
STMN1 NANOS1 NKAPD1 METTL27 ZDHHC18 TEKT5 PARD6B AKR7A2 CDH7 GRID2IP ZNF341 DPYSL5 TTC27 TSPAN4 RAB31 ASPM ZNF462 SMAD5 RAB3C SUCO SHISA9 TSPAN33 CD300LB PGAP1 PPWD1
FER1L5 RAI14 ANAPC7 ZNF639 CLASP2 DRD5 SPTBN1 PCK2 EIF4E2 PGLS MIS18BP1 CBLN4 FIBP SNX22 KLHDC3 AOAH SPEF2 ZNF658 QPCTL SAV1 OR4C45 MORN2 RDH12 GPR4 NDUFS6
OR51I1 TMEM131 CALB2 SNX29 SOCS6 ITGA2 GSK3B PIK3C2A LSM11 SLC28A3 TRMT1 GABBR2 TIMP3 UBQLNL CORO2A CRYBG1 POT1 LLPH PTH1R METTL8 TLN2 CLEC4M MDC1 LMBR1 GPATCH8
NECAB1 OTOS ANGPTL3 EXOC1 RBM45 LRRC72 DALRD3 DSG4 SPAG16 GLIPR2 PCDHB12 SLC6A19 EIF2S1 NUDT2 PPP1R3D KIF2B WDR33 BAK1 KLF6 SFXN1 USP37 RBFOX1 GALNT5 UNC5C EFCAB9
PYY CACNA1G ROBO1 CSPP1 LRIT2 STUM RNF152 PLPP7 DNAJB9 SLC35A4 PPM1A MYOCD COA3 TP53 PCDHA7 FBXO42 KPNA2 LRMDA IGF1 ACSM2A F11R BBX GTF3C2 PMVK PIK3C3
C1D TMEM179B C1QB PAPPA2 LRTM2 ALDOB ENAM INPP4B CR1L CRABP2 GPAT2 IFNLR1 GPR50 GPR3 CEP152 NFATC3 PTPN4 ZSWIM2 GBX2 PDZK1 OGG1 GRK3 ZSCAN21 TMED7 CACNA2D3
PPP2CB HCAR1 ICA1L TTLL8 NTNG1 PALM2AKAP2 UGT2B17 CDH17 BNIP3L SLC25A13 C6orf15 TMEM258 IL36R SIGIRR ARHGAP4 AGBL2 AKAP7 SHISAL1 VANGL1 APOA1 FABP6 ATP6AP1 RASL11A SLC13A5 WDR45
FGF23 LAD1 RBM6 RAPSN CFAP45 TMEM164 MAP3K21 PLCXD2 CDH2 ZNF652 SNX31 SNX8 ADGRE5 PLIN2 PTPN3 TCF7L2 GSTCD COL6A6 EVI5 ITGAE STPG4 MFSD1 CYB5B SLC17A8 EXOC5
FRAS1 CNTN5 KCNK4 LRFN5 CTXN2 NOTCH4 ZNF565 PCDHGA2 FOXD4 MAPT CNTRL MARCO GNAT1 CPXCR1 RBM27 CNGA4 GRXCR1 IFT70A DYNLRB1 WDFY4 SCN3A SCOC SLC22A16 PSPN AKAP13
LRRC15 GOLT1A BSX ZSWIM5 POU5F2 SOX13 VAPB LDHD ZNF407 HPSE2 DCLRE1C TMEM41A SLC22A15 NPHP3 SLC45A2 CD36 NOG GTF2H3 AVPI1 TMPRSS11E ARHGEF16 ZBTB1 POLR1H BIRC3 GPR19
BTN2A2 CEP55 CHML SLC4A3 SLC39A12 OR52D1 OTOP3 NUDT14 ZMAT4 BRDT CTNNB1 POPDC3 VAPA TCAF1 SETBP1 ARL4A GNL3L IL12A ACSL4 CCAR1 CYLD VRK1 DEPTOR MYH10 CRYBB3
SNX6 RXFP1 ESYT2 AJAP1 MGST2 GRM7 NEMP2 MYNN RORB WDR74 HOXC6 WDR38 PAOX KLF8 BSND ABCG8 PCDHA9 CIMAP2 LRRC63 DOP1A TRPM6 LONP1 OFD1 PCDHA5 SIGLECL1
ZNF804A RHBDD1 TPO TNNT1 EXOC3 GRTP1 LRFN3 SRSF3 XYLT2 SOX11 RHBG PTGES3L GABRG3 FGR PDP1 RALYL EMP1 KCNMB1 TSPAN10 MRGBP PTPN11 SLC36A4 AP2A2 ADAM29 CIB3
DPYSL3 GSS POLE CYP21A2 SNORC SAMD5 ELF2 PLEKHG1 KRT8 CPNE7 AKAP1 UTP14C ABRACL TEX9 ZNF644 CCT6A CREG1 ZNF569 AMIGO2 IGFBP5 NPEPL1 ALAS2 PRSS36 MARK4 CCR2
TSGA13 PDP2 HEXD ANKRD6 VSIR RAB4A EVL MARCHF7 IDS ANKRD34C MON1B TNFRSF8 BCL3 FDFT1 BRD7 IQCB1 ZDHHC22 HTT SERPINI2 CLMN FZD10 HMMR ANO6 GYS2 SLC29A3
FOXJ2 ME1 ARMC12 HSPBP1 EML1 FCGR2B TRARG1 CAPN10 SYCP3 CHAC1 RNASE9 CPSF4L LEF1 CNN2 SETD5 ACSL3 MB21D2 EPHB3 CNTNAP3 MEI4 PTPRH DDHD1 AMOTL1 ITGA1 LPL
STX11 ZNF365 RGS16 SCN2A ADGRB3 MYT1L GDF15 GPR146 CCIN LTA4H INIP PRKD3 NCK1 LRP1B TSHR ELP2 CLYBL GRIN2D AP4E1 OR13A1 HRH3 SERTM1 FZR1 LCMT2 HDAC10
ZAP70 MAU2 SLC23A2 TMEM47 IPO9 OR7C2 SH3BP4 SNX7 PPARGC1A FAM8A1 CAMK2D TMEM150C SERPINA7 GGNBP2 TFR2 CLNK MVD HIGD1B ATAD3A ANGPT1 SOX17 TTC5 PTBP2 RIMS2 MCUB
KIAA1328 OR9Q1 SLC29A2 SUB1 HNF1A MNX1 TM7SF2 ABCC5 OR51B6 UCP2 PROM1 IER3 SLC17A6 TXNDC5 CFAP20 SLC35E2B HOOK1 SARS1 ACVRL1 OVGP1 MCM8 CAPSL CD72 REPS2 KEL
HDX MS4A8 RNASEK PPFIBP1 RETREG1 STARD10 FAM161A PLD5 SULT6B1 TRIP13 GSX1 HDGFL3 HSPA13 PNMA5 INTS3 ZNF35 OSMR NTAN1 A1BG KLKB1 CPSF1 ANGPTL4 VPS72 CYP2J2 KDM4D
LTN1 FGF3 GADL1 TREM1 SAP18 ANKRD2 SPMAP1 CTNNBIP1 RAMP3 STMN2 TTC14 AKNAD1 ZMYM6 MTX2 OR8H1 PRPF3 ABHD15 CDAN1 GP1BB GBX1 GJD3 WRAP73 AP3S2 HES1 OR2T8
GSTM3 PPP1R16A CCDC180 RXFP2 RIMS3 ENTPD8 SLC16A9 CRYZ MRGPRD SCGB3A2 BMERB1 ALDH3A1 HERC1 PLXNC1 CAPN6 LOC152586 CNTNAP4 ADAM28 CHD8 MAK CLIP2 NSMF MYCL GJC1 ZNF593
CHRNA4 ALX3 SMYD1 CHRM3 KDM3B KRTDAP ZNF579 CYB561A3 C1orf74 FUT7 ALOX15 RCSD1 OR10W1 LAT KCNJ12 RPL10 GRM1 ACSF3 CLDN14 DSC2 GABPB2 SLC1A7 NADK2 GRN AVP
F8 PRKCD NR2F2 SEC61G ANKRD65 BLM UBA2 ATXN7L3B BIRC6 ARVCF SNX33 CASP4 WFDC8 SPOCK1 ADAMTS16 GPATCH2 SZRD1 CDH8 NUP85 MEPE GSC DSTN ADARB1 BCL10 PLAC8
PLCB4 CSNK1E MYO1G ZNF428 ABCB7 OR4K5 CAVIN4 AKR1C4 BTLA NPB OXSR1 GRK5 ZNF780A DGKI TPD52 SLC22A4 TAP2 CERT1 RSRC1 ARHGAP29 RNFT2 HSD17B6 NUDT15 NAPB NUP160
CD300LF REEP4 MAGEB16 SLITRK3 SELE MAGEH1 ITPK1 MAGEB1 FGFR3 CALHM5 IYD ZFP57 TMEM238 CDK14 TPH1 LSM14A ATP13A5 TH NEU2 PRPF6 TMEFF2 CENPT RIOX2 LENG9 SLC10A7
NDUFAF8 RBM4 RC3H1 AVPR1A IREB2 ZBTB35 ECT2 EED NTSR2 ERCC4 IFIT1 PLIN1 TDRD1 NEK6 PEAK1 STX3 KCP IBA57

Low expression (645):
TMEM135, MYOC, TBX19, PFKFB4, RSAD2, ZNF672, PSKH1, NETO2, HAPLN1, GORAB, TTC23, NIFK, STARD8, SLC7A14, NAALADL1, KLHL27, PHLDA2, ZNF282, RASL11B, CD22, TAMM41, CLEC16A, TFDP2, LEFTY1, SPATA3,
LRRN4, GARIN5B, C11orf86, C2orf69, SNX17, TTC9B, GNPDA1, DPM2, MARCHF10, FOXRED2, C1orf50, KLB, CNTF, NEIL3, SLC22A25, RBM46, PIGC, SLC46A1, CD226, HMGCL, PKHD1, ACSM3, C2orf80, HYAL2, C8orf58,
VAV2, GFRA4, DLGAP2, PRAM1, RNF19A, GSTM5, DCHS1, MRPS6, TMEM60, ARHGAP15, ABCB6, INSM2, VGLL4, PHF6, WDR73, NR6A1, PLA2G4B, ZC3HAV1L, EPOP, PDPN, DHDH, RNF19B, TNK2, PRICKLE3, GPHB5,
ZNG1A, ALKBH5, SLC4A7, TRMT13, NUP155, MAGEA10, SAMD4B, TUBAL3, XPOT, CIAPIN1, PLSCR5, KPNA7, INSC, MAMDC2, IKZF5, STAB2, TNFSF12, MRE11, ZFAND4, TAF7L, HSPB1, C9orf50, SIGMAR1, RAP1GAP2, TMEM101,
DIAPH1, NAPRT, PRXL2C, ARFRP1, C1QBP, RIN3, METTL24, ZNF613, CYP27B1, SLC25A21, CAMK2G, MMP2, SCUBE3, FBXW5, PTGR1, BATF2, COQ10A, CD8A, MLEC, SELENOK, NLRP6, ABLIM2, KIF17, PEAR1, NAPA,
EIF3K, MYBL2, HORMAD2, PTAFR, FHIP1A, SEPTIN6, PEX26, ACY3, ZNF174, MBLAC2, MAX, SERTAD3, OAZ2, KRT15, IL12B, RNF157, JAKMIP2, OSTF1, IGFN1, SPATA21, SAXO4, CCDC174, LDHC, DENND3, CSRNP1,
HAT1, HERPUD2, PPA1, TRMT2B, BRI3, STON1, TSC22D2, SLC16A1, NUMA1, S100A14, REN, VNN1, TC2N, YPEL5, SPATA19, ANKLE1, RAB39A, ARL6IP6, CDC26, SIPA1L3, MFSD8, RAB4B, POLR3G, PIGG, GFY,
B3GNT4, TTN, OR1M1, THAP12, KANK4, GPR174, CLN8, MRPL24, MMP8, SIPA1L1, IPPK, DKC1, TTC24, ARID4B, TMEM178A, GADD45A, ELMOD1, AOPEP, APAF1, PBX2, FAM78A, ZFAND1, CFAP184, PSMD10, FBXO27,
LIPF, PCDHGC5, SF3B4, DHX34, FANCA, MOCOS, TNKS2, RBPJ, PGGT1B, GRIA3, TIPE2, ING4, NKAP, ULK1, HARBI1, IL11RA, GARIN2, CLVS2, ULK4, ZIK1, CD40LG, ERICH6B, CCR1, TTBK1, TMEM140,
RPTN, IRAK1, NEUROD2, TNFSF4, TFAP2A, TBC1D22A, TXNL4A, AMDHD2, PSPH, APOBEC2, MFAP1, CYGB, KATNIP, TAS2R14, CCDC33, MANEA, ENDOV, DQX1, FBXO47, ROMO1, GPR18, GPAM, FAM217A, HYKK, NFAT5,
MIEN1, PGAP6, MALSU1, ZC3HAV1, CRLF1, SCMH1, ASGR1, KIF9, PRKAG3, OMD, TDO2, DEPDC1, RNF144A, RALY, KCNA3, SLC30A8, DEF6, RNF139, SCUBE1, LAMP5, TRIAP1, CCDC182, LRRC73, ITPRIP, TLX3,
PLEKHO1, KCNAB3, CDCA3, ATP5MF-PTCD1, HMOX1, SFTPA1, KRT25, SLFNL1, RPF1, NDUFA3, PCBD2, KRT76, ACP1, AFDN, PNKD, STAP2, EIF1AX, FITM2, THRSP, CIITA, FILIP1L, GPR143, NOBOX, KLC3, SLC7A2,
METRNL, GGT1, CEP85, C8orf33, VSIG4, ZBTB18, ACSM4, PRELID3A, FNDC3B, SGCA, ZNF710, ROM1, CLBA1, SLC6A15, DIO3, HERC6, CCDC14, SLC5A6, NDUFA8, SLC28A2, ITK, WDR70, COL23A1, NTNG2, LIFR,
CDKL3, TSLIG3A, PYROXD1, RSF1, ZBTB43, PPIB, HYCC1, BCL7B, TUSC1, CBFB, ZNF48, ADTRP, HAUS3, UBE2D2, DTX3L, TUT4, SHPK, GPBAR1, MLXIP, ASIC1, TAAR6, ZBTB11, LYSMD2, AKT1S1, SLC7A6OS,
ENPP2, SSPN, CRYGD, CSRP3, RYR2, HTR4, XKR6, C16orf86, ENPP1, ZC3HC1, SLAIN2, KRT1, RAB34, JAK1, ANKRD12, ANO2, LRRN4CL, MESP2, S100A5, ZNF322, SYDE1, VPS37B, POLR2E, CPLX1, CYTH1,
TMEM38B, GCNT3, HOXC13, BRI3BP, MAGI2, TRIM47, PADI3, PILRB, OLIG2, SKIC2, CYP4A11, RAX, AP5Z1, CBY2, LAYN, PTPRE, RUMY1, PSENEN, UQCR11, FAABTP, CCL13, APOA4, NOL8, F5, CRB2,
EPG5, GNA13, TIGAR, FBXW9, MDGA1, KRT27, TOMM40, TCEAL5, BCL9L, MICU1, TMEM139, WNK4, DUSP28, BORCS6, L3MBTL4, URB1, NHSL1, ISM1, SDCBP, DACT2, ARL14, POLR3GL, HSPB6, CALN1, LSM4,
CENATAC, LGI2, SEC16B, RPTOR, FAM163B, RIGI, NUFIP1, CSNK1D, ZBTB48, CDK2AP1, ZNF22, SAMD15, LAMA5, HLTF, NR4A2, FHL2, ZBTB39, RBM47, ARF4, BRICD5, NAPSA, EPB41L1, DHRS7, BMPR1A, NDUFC2,
BABAM2, NCAPH, MRO, MCTS1, JAGN1, TRA2A, OR10P1, ENTPD7, AIF1, CPLX4, PUS10, PRDM5, PIRT, NDUFV1, INSR, PPP1R14B, SEPTIN9, TLR6, CENPI, TBC1D12, LAMTOR1, ANGPTL1, MGAT4C, CCND3, HAO1,
UNC5A, MEGF10, TEDC1, CFL1, CARNS1, P3H2, ZSWIM4, TOMM34, LRRC30, OTUD6B, SCG3, EYA2, WASHC4, DDIT4L, EFR3A, LCK, HOXB5, TNFRSF21, NUTF2, TGIF2, RANBP3, CANT1, VPS26C, ARL5B, POFUT1,
CCR7, CYP2C8, HOXD1, DOT1L, PHYHIP, TMEM250, TNNT3, ERMP1, ME3, CDX4, UGT2A3, CIMIP2B, TIRAP, MOV10L1, MBD3, OSR1, SLC12A4, MDK, TRPC6, MRPL18, FLT4, SLITRK4, DGKK, COX6B2, PGCKA1,
SLC37A4, COLGALT2, CFAP70, RNASEH2A, LYST, MYPOP, EHD1, TMEM37, ATG4C, HES6, KCNH2, ZNF316, CRP, DHX38, RBM22, GPR21, CCR8, FXN, ADAMTSL5, MIDN, RASSF4, C2orf76, NPPC, KCNC3, WDR19,
WDR18, TCN2, ACTA1, RBP2, ZNF567, MTMR2, TMCO4, DCP2, PPP1R14D, DISP2, NFKBID, ZNF513, ASF1B, LYRM1, FOXR2, FUT1, TFRC, CNKSR1, ASB12, MTFP1, TCAF2, GDF7, MTPAP, AZGP1, LACC1,
PEX5L, RAB11B, THOP1, CHD9, SUGCT, WSCD2, RUNDC1, RAB19, MARK1, IL33, BTBD16, HNRNPH2, KLHL7, GTPBP10, SALL3, ETV1, TRMT1L, ITPKA, HMOX2, SYNE4, ATP10B, TAOK3, PGAP3, STX6, DCPS,
POLR2B, C1QTNF5, SLC26A6, TBXA2R, RCOR1, YJU2B, CHST15, IDO2, ZBTB25, NABP1, STIM2, STEAP3, IGF2BP3, SEC13, DMRT1, TTC38, SOFU1, ZKSCAN3, MRPL55, NEDD1, AADACL4, SLC1A4, MAP7, CXCR5, TFIP11,
ROR2, YKT6, BEST2, THOC2, HDHD2, PABPN1L, DYDC1, DOK1, SLC13A4, PDE1C, APOL2, RNASE1, BOLA3, KIT, SLC7A6, HMX2, GP9, MBD1, SLC10A5, MRPL44
